Organism: Danio rerio
Source: Alliance of Genome Resources disease annotations
Evidence codes: IEA electronic annotation

Associated genes (6):
- gnb3a (G protein subunit beta 3a): implicated via orthology, IEA based on GNB3 (Hsa)
- slc6a2 (solute carrier family 6 member 2): implicated via orthology, IEA based on SLC6A2 (Hsa)
- mt-nd2 (NADH dehydrogenase 2, mitochondrial): implicated via orthology, IEA based on MT-ND2 (Hsa)
- gnb3b (G protein subunit beta 3b): implicated via orthology, IEA based on GNB3 (Hsa)
- gnas (GNAS complex locus): implicated via orthology, IEA based on GNAS (Hsa)
- nppb (natriuretic peptide B): marker via orthology, IEA based on NPPB (Hsa)

Further genes annotated to more specific terms (3):
- dbh (dopamine beta-hydroxylase (dopamine beta-monooxygenase))
- hspa5 (heat shock protein family A (Hsp70) member 5)
- slc6a3 (solute carrier family 6 member 3)

Disease: neurocirculatory asthenia
A somatoform disorder that involves heart disease symptoms without any identifiable physiological abnormalities.
Identifier: DOID:11569
Synonyms: cardiac neuroses; cardiac neurosis; cardiovascular malfunction arising from mental factors; cardiovascular neurosis; Da Costa's syndrome; Effort Syndrome
Parent terms: is a anxiety disorder; is a somatoform disorder
Child terms with annotated genes: Orthostatic Intolerance (4)
